PLEKHG1 (Homo sapiens): relations recorded in curated interaction databases

PLEKHG1 interacts with ACTR3 (BioGRID) [PMID 34079125]; AGBL4 (BioGRID) [PMID 36674791]; AMOT (BioGRID) [PMID 34079125]; ANKRD28 (IntAct/BioGRID) [PMID 24255178]; ANLN (BioGRID) [PMID 31586073]; ARPC1B (IntAct/BioGRID) [PMID 32203420]; ATG16L1 (BioGRID) [PMID 37689310]; BICD1 (BioGRID) [PMID 28718761]; CDC42 (BioGRID) [PMID 31871319, 32203420]; CEP128 (IntAct/BioGRID) [PMID 26638075]; CEP135 (IntAct/BioGRID) [PMID 26638075, 34079125]; CEP162 (IntAct/BioGRID) [PMID 26638075]; CEP89 (IntAct/BioGRID) [PMID 26638075]; CHST15 (IntAct/BioGRID) [PMID 26496610]; CNOT9 (BioGRID) [PMID 29395067]; DDX39A (BioGRID) [PMID 32393512]; FAM184A (BioGRID) [PMID 33957083]; FARSA (IntAct/BioGRID) [PMID 32203420]; GARRE1 (BioGRID) [PMID 29395067]; GOLGA1 (BioGRID) [PMID 34079125]; GSN (IntAct/BioGRID) [PMID 32203420]; HOOK2 (IntAct) [PMID 34882091]; KRT19 (BioGRID) [PMID 34079125]; KRT8 (BioGRID) [PMID 34079125]; LATS1 (BioGRID) [PMID 34079125].
PLEKHG1 interacts with LATS2 (BioGRID) [PMID 24255178]; LLGL2 (IntAct/BioGRID) [PMID 26496610]; LZTS2 (BioGRID) [PMID 29395067]; MCM5 (IntAct/BioGRID) [PMID 32203420]; MYH13 (IntAct/BioGRID) [PMID 26496610]; NACA (IntAct/BioGRID) [PMID 32203420]; NDC80 (BioGRID) [PMID 34079125]; NIN (BioGRID) [PMID 28718761]; NINL (IntAct/BioGRID) [PMID 26638075, 28718761]; NUP93 (BioGRID) [PMID 32203420]; ODF2 (IntAct/BioGRID) [PMID 26638075]; OFD1 (IntAct/BioGRID) [PMID 26638075]; PCM1 (BioGRID) [PMID 34079125]; PEX14 (BioGRID) [PMID 34079125]; PLG (IntAct/BioGRID) [PMID 32203420]; POTEE (BioGRID) [PMID 32203420]; PRPH (BioGRID) [PMID 34079125]; PXN (BioGRID) [PMID 34079125]; RAC1 (BioGRID) [PMID 32203420]; RET (BioGRID) [PMID 34079125]; RHOQ (BioGRID) [PMID 31871319]; RPGRIP1L (IntAct/BioGRID) [PMID 26638075]; RPL22L1 (BioGRID) [PMID 32203420]; RUVBL1 (BioGRID) [PMID 32203420]; S100A2 (BioGRID) [PMID 33961781].
PLEKHG1 interacts with SAMD4B (BioGRID) [PMID 29395067]; SPANXN5 (IntAct/BioGRID) [PMID 32203420]; SRRT (IntAct/BioGRID) [PMID 32203420]; SSX2IP (IntAct/BioGRID) [PMID 26638075]; STIL (BioGRID) [PMID 34079125]; SYNE3 (BioGRID) [PMID 34079125]; TMOD2 (IntAct/BioGRID) [PMID 32203420]; TOMM40 (BioGRID) [PMID 32203420]; TOP3B (BioGRID) [PMID 35748872]; TUBGCP5 (IntAct/BioGRID) [PMID 26496610]; VIM (BioGRID) [PMID 34079125]; VPS33B (BioGRID) [PMID 29778605]; XPO1 (BioGRID) [PMID 32203420]; YWHAG (IntAct/BioGRID) [PMID 36931259]; YWHAH (IntAct/BioGRID) [PMID 36931259].